Organism: Danio rerio
Source: ZFIN single-gene phenotypes, by affected structure or process
Aspect: molecular function

Genes whose perturbation gives this phenotype (1):
- gnptab (N-acetylglucosamine-1-phosphate transferase subunits alpha and beta): (decreased process quality) WT + MO1-gnptab ZDB-PUB-160601-9

Further genes annotated to more specific terms (24):
- camk2g1 (calcium/calmodulin dependent protein kinase II gamma 1)
- polr1b (RNA polymerase I subunit B)
- cdk5 (cyclin dependent kinase 5)
- pip4k2aa (phosphatidylinositol-5-phosphate 4-kinase, type II, alpha a)
- mtmr8 (myotubularin related protein 8)
- camk2a (calcium/calmodulin dependent protein kinase II alpha)
- tbxta (T-box transcription factor Ta)
- camk2g2 (calcium/calmodulin dependent protein kinase II gamma 2)
- prkar1aa (protein kinase, cAMP-dependent, regulatory, type I, alpha (tissue specific extinguisher 1) a)
- rps3a (ribosomal protein S3A)
- pycr1a (pyrroline-5-carboxylate reductase 1a)
- rps7 (ribosomal protein S7)
- ryr3 (ryanodine receptor 3)
- nr3c1 (nuclear receptor subfamily 3, group C, member 1 (glucocorticoid receptor))
- tert (telomerase reverse transcriptase)
- camk2b1 (calcium/calmodulin dependent protein kinase II beta 1)
- camk2b2 (calcium/calmodulin dependent protein kinase II beta 2)
- rpl11 (ribosomal protein L11)
- pkd2 (polycystic kidney disease 2)
- prrc1 (proline-rich coiled-coil 1)
- gipc1 (GIPC PDZ domain containing family, member 1)
- linc-tr
- kmt2d (lysine methyltransferase 2D)
- uchl3 (ubiquitin carboxyl-terminal esterase L3 (ubiquitin thiolesterase))

Phenotype: transferase activity, transferring phosphorus-containing groups
Catalysis of the transfer of a phosphorus-containing group from one compound (donor) to another (acceptor).
Identifier: GO:0016772
Parent terms: is a transferase activity
Child terms with annotated genes: kinase activity (20); phosphotransferase activity, alcohol group as acceptor (20); nucleotidyltransferase activity (4)
